congenital nongoitrous hypothyroidism 8
Homo sapiens, Alliance of Genome Resources disease annotations

A congenital hypothyroidism characterized by relatively mild central hypothyroidism that has material basis in heterozygous or hemizygous mutation in the TBL1X gene on chromosome Xp22.3-p22.2.

Identifier: DOID:0111837
Synonyms: CHNG8; TBL1X-related condition
Parent terms: is a autosomal dominant disease; is a Congenital Nongoitrous Hypothyroidism
Evidence codes: IAGP association of genotype and phenotype

Associated genes (1):
- TBL1X (transducin beta like 1 X-linked): implicated, IAGP
